Set: TG(18:1(9Z)/20:3n6/20:3n6)
Species: Homo sapiens
Database: Harmonizome dataset HMDB Metabolites of Enzymes
Link: http://www.hmdb.ca/metabolites/HMDB50069
Set type: metabolite
Association: protein-metabolite associations by manual literature curation
Measurement: association by literature curation

Genes (34):
- LPL (lipoprotein lipase)
- APOA5 (apolipoprotein A5)
- CPT2 (carnitine palmitoyltransferase 2)
- PNPLA4 (patatin like domain 4, phospholipase and triacylglycerol lipase)
- PNLIP (pancreatic lipase)
- MTTP (microsomal triglyceride transfer protein)
- LIPC (lipase C, hepatic type)
- MOGAT3 (monoacylglycerol O-acyltransferase 3)
- CETP (cholesteryl ester transfer protein)
- APOA4 (apolipoprotein A4)
- PNLIPRP1 (pancreatic lipase related protein 1)
- LIPE (lipase E, hormone sensitive type)
- APOB (apolipoprotein B)
- APOC3 (apolipoprotein C3)
- CPT1B (carnitine palmitoyltransferase 1B)
- DGAT1 (diacylglycerol O-acyltransferase 1)
- LIPA (lipase A, lysosomal acid type)
- LIPG (lipase G, endothelial type)
- CEL (carboxyl ester lipase)
- APOA1 (apolipoprotein A1)
- CPT1A (carnitine palmitoyltransferase 1A)
- LIPF (lipase F, gastric type)
- P4HB (prolyl 4-hydroxylase subunit beta)
- DGAT2 (diacylglycerol O-acyltransferase 2)
- PNLIPRP2 (pancreatic lipase related protein 2 (gene/pseudogene))
- PNPLA3 (patatin like domain 3, 1-acylglycerol-3-phosphate O-acyltransferase)
- CES1 (carboxylesterase 1)
- MOGAT1 (monoacylglycerol O-acyltransferase 1)
- MOGAT2 (monoacylglycerol O-acyltransferase 2)
- APOE (apolipoprotein E)
- PLB1 (phospholipase B1)
- CD36 (CD36 molecule (CD36 blood group))
- MGLL (monoglyceride lipase)
- SLC27A1 (solute carrier family 27 member 1)
